microRNA set: acrosomal membrane (GO:0002080)
Species: Homo sapiens
Database: miEAA, GO Annotations indirect mature

microRNAs (30):
hsa-miR-155-5p, hsa-miR-16-5p, hsa-miR-186-5p, hsa-miR-1908-5p, hsa-miR-195-3p, hsa-miR-2053, hsa-miR-21-5p, hsa-miR-211-3p, hsa-miR-30e-5p, hsa-miR-324-5p, hsa-miR-335-5p, hsa-miR-3613-5p, hsa-miR-375-3p, hsa-miR-382-5p, hsa-miR-3937, hsa-miR-4270, hsa-miR-4441, hsa-miR-4494, hsa-miR-4668-5p, hsa-miR-4699-5p, hsa-miR-4705, hsa-miR-484, hsa-miR-488-3p, hsa-miR-499b-5p, hsa-miR-548an,
hsa-miR-663a, hsa-miR-6754-5p, hsa-miR-6787-5p, hsa-miR-6809-5p, hsa-miR-711
